# decreased peptide-N4-(N-acetyl-beta-glucosaminyl)asparagine amidase activity

Organism: Schizosaccharomyces pombe
Source: PomBase single-locus phenotype annotations

A molecular function phenotype in which the observed rate of peptide-N4-(N-acetyl-beta-glucosaminyl)asparagine amidase activity is decreased.

Genes whose perturbation gives this phenotype (1):
- ngl1 (peptide N-glycanase): ngl1deltaH1deltaH2 (partial_amino_acid_deletion, Not assayed or wild type, gel electrophoresis) PMID:18279662

Identifier: FYPO:0000688
Synonyms: reduced peptide-N4-(N-acetyl-beta-glucosaminyl)asparagine amidase activity
Parent terms: is a abnormal peptide-N4-(N-acetyl-beta-glucosaminyl)asparagine amidase activity
